Cell type: Cytotoxic T cell, Lymph node
Species: Mus musculus
Database: CellMarker 2.0
Cell Ontology: CL:0000910
Papers: Immunophenotyping does not improve predictivity of the local lymph node assay in mice. Journal of applied toxicology : JAT 2014 (PMID 25186098)
Tissue: Lymph node
Condition: normal

Marker genes (1):
- CD8: experiment (PMID 25186098)
